Organism: Homo sapiens
Source: miEAA, GO Annotations indirect mature

microRNAs (4):
hsa-miR-1-3p, hsa-miR-1227-3p, hsa-miR-335-5p, hsa-miR-423-3p

microRNA set: ligand-gated calcium channel activity (GO:0099604)
